Organism: Homo sapiens
Source: Harmonizome dataset GO Biological Process Annotations
Set type: biological process
Association: gene-biological process associations from curated gene annotations
Measurement: association by literature curation

Genes (12):
- CHMP2A (charged multivesicular body protein 2A)
- HGS (hepatocyte growth factor-regulated tyrosine kinase substrate)
- PDCD6IP (programmed cell death 6 interacting protein)
- RAB7A (RAB7A, member RAS oncogene family)
- SDC1 (syndecan 1)
- SDC4 (syndecan 4)
- SDCBP (syndecan binding protein)
- SNF8 (SNF8 subunit of ESCRT-II)
- STAM (signal transducing adaptor molecule)
- TSG101 (tumor susceptibility 101)
- VPS4A (vacuolar protein sorting 4 homolog A)
- VPS4B (vacuolar protein sorting 4 homolog B)

Set: positive regulation of exosomal secretion
Any process that activates or increases the frequency, rate or extent of exosomal secretion. (Gene Ontology, GO_1903543)
Link: http://amigo.geneontology.org/amigo/term/GO:1903543
